insulin metabolic process
Gallus gallus, Gene Ontology annotations

The chemical reactions and pathways involving insulin.

Identifier: GO:1901142
Synonyms: insulin metabolism
Parent terms: is a protein metabolic process
Child terms with annotated genes: insulin processing (5); insulin catabolic process (3)
Aspect: biological process
Evidence codes: IEA electronic annotation

Genes annotated directly (2):
- ERN1 (endoplasmic reticulum to nucleus signaling 1): involved in, IEA
- IDE (insulin degrading enzyme): involved in, IEA

Further genes annotated to more specific terms (7):
PCSK1 YIPF5 CTSD SLC30A8 PCSK2 P4HB CELA2A
